Compounds and their targets, DGIdb
Organism: Homo sapiens
Each line gives the genes, then the name.

TARDBP (DTC); EHMT2 (DTC) -> N-(4-FLUOROBENZYLCARBAMOTHIOYL)BENZAMIDE
TARDBP (DTC); G6PD (TTD) -> EPIANDROSTERONE
TARDBP (DTC); HSP90AA1 (DTC) -> TRIADIMENOL
TARDBP (DTC); PTGS2 (inhibitor; ChEMBL, GuideToPharmacology); PTGS1 (inhibitor; ChEMBL) -> ESFLURBIPROFEN
TARDBP (DTC); VDR (DTC); ATM (DTC) -> NSC-407228
TAS2R1 (agonist; GuideToPharmacology) -> L-PHE-PHE-PHE
TAS2R1 (agonist; GuideToPharmacology); TAS2R40 (agonist; GuideToPharmacology) -> COHUMULONE
TAS2R13 (agonist; GuideToPharmacology); TAS2R46 (agonist; GuideToPharmacology); TAS2R10 (agonist; GuideToPharmacology) -> DENATONIUM
TAS2R14 (agonist; GuideToPharmacology) -> N-(2-OXOTETRAHYDROFURAN-3-YL)OCTANAMIDE
TAS2R14 (agonist; GuideToPharmacology) -> SANTONIN
TAS2R14 (agonist; GuideToPharmacology) -> SILYBIN
TAS2R14 (agonist; GuideToPharmacology) -> ERIODICTYOL CHALCONE
TAS2R14 (agonist; GuideToPharmacology) -> HOMOERIODICTYOL
TAS2R14 (agonist; GuideToPharmacology) -> LUPULONE
TAS2R14 (agonist; GuideToPharmacology) -> (-)-α-THUJONE
TAS2R14 (agonist; GuideToPharmacology); CYP3A4 (DTC) -> NOBILETIN
TAS2R14 (agonist; GuideToPharmacology); TAS2R39 (agonist; GuideToPharmacology) -> DATISCETIN
TAS2R16 (agonist; GuideToPharmacology) -> PHENYL-β-D-GLUCOPYRANOSIDE
TAS2R16 (agonist; GuideToPharmacology) -> BETA-GENTIOBIOSE
TAS2R16 (agonist; GuideToPharmacology) -> SALICIN
TAS2R16 (agonist; GuideToPharmacology) -> 4-NITROPHENYL-β-D-MANNOPYRANOSIDE
TAS2R16 (agonist; GuideToPharmacology) -> D-(-)-AMYGDALIN
TAS2R16 (agonist; GuideToPharmacology); TAS2R38 (agonist; GuideToPharmacology) -> SINIGRIN
TAS2R31 (agonist; GuideToPharmacology); TAS2R43 (agonist; GuideToPharmacology) -> ACESULFAME
TAS2R31 (inhibitor; GuideToPharmacology); ADORA2A (inhibitor; GuideToPharmacology); ADORA3 (inhibitor; GuideToPharmacology) -> SAKURANETIN
TAS2R38 (agonist; GuideToPharmacology) -> GOITRIN
TAS2R38 (agonist; GuideToPharmacology); TYR (DTC) -> N-PHENYLTHIOUREA
TAS2R39 (agonist; GuideToPharmacology) -> THEAFLAVIN-3′-O-GALLATE
TAS2R39 (agonist; GuideToPharmacology); ALB (DTC) -> EPIGALLOCATECHIN
TAS2R39 (agonist; GuideToPharmacology); TAS2R14 (agonist; GuideToPharmacology) -> (±)-EQUOL
TAS2R4 (agonist; GuideToPharmacology) -> STEVIOSIDE
TAS2R43 (agonist; GuideToPharmacology) -> ALLOIN
TAS2R43 (agonist; GuideToPharmacology) -> CYCLOLINOPEPTIDE 1-MSO,3-MET-CL6
TAS2R43 (agonist; GuideToPharmacology); TAS2R31 (agonist; GuideToPharmacology) -> SACCHARIN
TAS2R43 (agonist; GuideToPharmacology); TAS2R46 (agonist; GuideToPharmacology) -> BENGALENSOL
TAS2R43 (agonist; GuideToPharmacology); TAS2R46 (agonist; GuideToPharmacology) -> LACTUCOPICRIN
TAS2R43 (inhibitor; GuideToPharmacology) -> 3-METHYLHEXANAL
TAS2R43 (inhibitor; GuideToPharmacology) -> CITRONELLAL
TAS2R43 (inhibitor; GuideToPharmacology); TAS2R31 (inhibitor; GuideToPharmacology) -> CYCLAMATE
TAS2R43 (inhibitor; GuideToPharmacology); TAS2R31 (inhibitor; GuideToPharmacology); TAS2R40 (inhibitor; GuideToPharmacology) -> GIV3727
